# Mesodermal precursor cell(MPC), Mesodermal precursor

Organism: Mus musculus
Source: CellMarker 2.0
Tissue: Mesodermal precursor
Condition: normal

Marker genes (3):
- Tbx6 (T-box 6): experiment (PMID 31915384)
- Msgn1 (mesogenin 1): experiment (PMID 31915384)
- Rspo3 (R-spondin 3): experiment (PMID 31915384)

Papers: In vitro characterization of the human segmentation clock. Nature 2020 (PMID 31915384)
